Organism: Escherichia coli K-12
Source: Gene Ontology annotations
Aspect: molecular function
Evidence codes: IBA biological aspect of ancestor; IDA direct assay; IEA electronic annotation

Genes annotated directly (1):
- rsmA: enables, IDA PMID:383712; IEA; IBA

GO term: rRNA (adenine-N6,N6-)-dimethyltransferase activity
Catalysis of the dimethylation of two adjacent adenine residues in a rRNA, using S-adenosyl-L-methionine as a methyl donor.
Identifier: GO:0000179
Synonyms: 18S rRNA dimethylase activity; dimethyladenosine transferase activity; S-adenosylmethionine-6-N', N'-adenosyl(rRNA) dimethyltransferase activity
Parent terms: is a N-methyltransferase activity; is a rRNA (adenine) methyltransferase activity
Child terms with annotated genes: 16S rRNA (adenine(1518)-N(6)/adenine(1519)-N(6))-dimethyltransferase activity (1)
